GO term: glycerol dehydrogenase (NADP+) activity
Species: Bos taurus
Database: Gene Ontology annotations
Description: Catalysis of the reaction: glycerol + NADP+ = D-glyceraldehyde + NADPH.
Identifier: GO:0047956
Parent terms: is a oxidoreductase activity, acting on the CH-OH group of donors, NAD or NADP as acceptor
Aspect: molecular function
Evidence codes: IEA electronic annotation; ISS sequence or structural similarity

Genes annotated directly (2):
- AKR1B1 (aldo-keto reductase family 1, member B1 (aldose reductase)): enables, ISS; IEA
- AKR1A1 (aldo-keto reductase family 1 member A1): enables, ISS; IEA
